Phenotype: viable (part 10 of 12)
Species: Saccharomyces cerevisiae S288C
Database: Saccharomyces Genome Database phenotype annotations
Description: The ability to grow under standard growth conditions. For S. cerevisiae, this means that visible colonies are formed from single cells on complete glucose medium (YPD) plates at 30 deg C under normal atmospheric conditions.
Identifier: APO:0000113
Parent terms: is a essentiality
Child terms with annotated genes: viable (doxorubicin) (1); viable (glucitol) (1); viable (calcium dichloride) (1)
Aspect: observable

Genes whose perturbation gives this phenotype, continued:
- CGR1: null, systematic mutation set PMID:12140549; null, systematic mutation set PMID:20413493
- UBR1: null, systematic mutation set PMID:12140549
- OYE2: null, systematic mutation set PMID:12140549
- YGR139W: null, systematic mutation set PMID:12140549
- CPP2: null, systematic mutation set PMID:12140549
- SNR39B: null, classical genetics PMID:10024243
- PYC1: null, classical genetics PMID:1921979; null, systematic mutation set PMID:12140549
- VCX1: null, classical genetics PMID:8668190; null, classical genetics PMID:10219995; null, systematic mutation set PMID:12140549
- TDA2: null, systematic mutation set PMID:12140549
- SDD4: null, systematic mutation set PMID:12140549
- YOR333C: null, systematic mutation set PMID:12140549
- MRX14: null, systematic mutation set PMID:12140549
- GEM1 (ERMES complex Ca(2+)-binding regulatory GTPase GEM1): null, systematic mutation set PMID:12140549
- PCL1: null, systematic mutation set PMID:12140549
- NIF3: null, systematic mutation set PMID:12140549
- RGL1: null, systematic mutation set PMID:12140549
- DRN1: null, systematic mutation set PMID:12140549
- GZF3 (Gzf3p): null, systematic mutation set PMID:12140549
- GCR1: null, classical genetics PMID:26022127
- SNA4: null, systematic mutation set PMID:12140549
- NOP16: null, systematic mutation set PMID:12140549
- RPS11B: null, systematic mutation set PMID:12140549
- THP3: null, systematic mutation set PMID:12140549
- ATP11: null, systematic mutation set PMID:12140549
- ERG24: null, systematic mutation set PMID:12140549
- YNCG0036W (tRNA-Ala): null, systematic mutation set PMID:24453985
- DUG3: null, systematic mutation set PMID:12140549
- SPT8: null, systematic mutation set PMID:12140549
- MND2: null, homozygous diploid, systematic mutation set PMID:11470404; null, systematic mutation set PMID:12140549
- ANB1: null, classical genetics PMID:1903841; null, classical genetics PMID:8246884; null, systematic mutation set PMID:12140549
- AAD6: null, classical genetics PMID:10572264; null, systematic mutation set PMID:12140549
- SPO71: null, homozygous diploid, systematic mutation set PMID:11470404; null, systematic mutation set PMID:12140549
- IRC24: null, systematic mutation set PMID:12140549
- FUN26 (nucleoside transmembrane transporter FUN26): null, classical genetics PMID:8144453; null, systematic mutation set PMID:12140549
- ERG5: null, systematic mutation set PMID:12140549
- STE6: null, systematic mutation set PMID:12140549
- SYS1: null, systematic mutation set PMID:12140549
- ERT1: null, classical genetics PMID:11353088; null, systematic mutation set PMID:12140549
- DDR2: null, systematic mutation set PMID:16510898
- EDE1: null, classical genetics PMID:10954428; null, systematic mutation set PMID:12140549
- YER119C-A: null, systematic mutation set PMID:12140549
- SHU2: null, systematic mutation set PMID:12140549
- RPL12A (60S ribosomal protein uL11 RPL12A): null, systematic mutation set PMID:12140549
- YAT2: null, systematic mutation set PMID:12140549
- YPR063C (uncharacterized protein): null, systematic mutation set PMID:12140549
- VPS36: null, systematic mutation set PMID:12140549
- GPH1: null, classical genetics PMID:2657401; null, systematic mutation set PMID:12140549
- YGL072C: null, systematic mutation set PMID:12140549
- PRC1: null, systematic mutation set PMID:12140549
- ADE1: null, systematic mutation set PMID:12140549
- HOC1 (alpha-1,6-mannosyltransferase): null, systematic mutation set PMID:12140549
- STL1: null, systematic mutation set PMID:12140549; null, classical genetics PMID:17434487
- ASG7: null, systematic mutation set PMID:12140549
- VPS3 (CORVET complex subunit VPS3): null, systematic mutation set PMID:12140549
- YEL028W: null, systematic mutation set PMID:12140549
- PEX21: null, systematic mutation set PMID:12140549
- BUD23: null, systematic mutation set PMID:12140549
- GTB1: null, systematic mutation set PMID:12140549; null, classical genetics PMID:16373354
- MIN6: null, systematic mutation set PMID:16510898
- YNCM0027W: null, systematic mutation set PMID:24453985
- STP1: null, systematic mutation set PMID:12140549; null, systematic mutation set PMID:15994967
- YAP1802: null, systematic mutation set PMID:12140549
- TRX2: null, systematic mutation set PMID:12140549
- YOR263C: null, systematic mutation set PMID:12140549
- PIP2: null, classical genetics PMID:8670793; null, systematic mutation set PMID:12140549
- FYV6: null, systematic mutation set PMID:12140549
- IMT4: null, classical genetics PMID:2664453; null, systematic mutation set PMID:24453985
- YNCG0034W: null, systematic mutation set PMID:24453985
- EAF1: null, systematic mutation set PMID:12140549
- SDP1: null, classical genetics PMID:10572263; null, homozygous diploid, systematic mutation set PMID:11470404; null, systematic mutation set PMID:12140549
- YGR273C: null, homozygous diploid, systematic mutation set PMID:11470404
- PES4: null, homozygous diploid, systematic mutation set PMID:11470404; null, systematic mutation set PMID:12140549
- FMP48: null, systematic mutation set PMID:12140549
- SKI6: reduction of function, classical genetics PMID:17173052
- MSS116: null, systematic mutation set PMID:12140549
- RNY1: null, systematic mutation set PMID:12140549
- PXR1: null, classical genetics PMID:12107183
- CST26: null, systematic mutation set PMID:12140549
- RPL27A (60S ribosomal protein eL27 RPL27A): null, systematic mutation set PMID:12140549
- ARL3: null, systematic mutation set PMID:12140549
- RRG1: null, homozygous diploid, systematic mutation set PMID:11470404; null, systematic mutation set PMID:12140549
- YOR082C: null, systematic mutation set PMID:12140549
- YDL162C: null, homozygous diploid, systematic mutation set PMID:11470404; null, systematic mutation set PMID:12140549
- RTS1: null, systematic mutation set PMID:12140549
- YNCO0021C: null, systematic mutation set PMID:24453985
- RTR2: null, systematic mutation set PMID:12140549
- ASM4: null, systematic mutation set PMID:12140549; null, classical genetics PMID:16361228
- YGL132W: null, systematic mutation set PMID:12140549
- UIP3: null, systematic mutation set PMID:12140549
- FAP1: null, classical genetics PMID:10649453; null, classical genetics PMID:10998178; null, systematic mutation set PMID:12140549
- LTV1: null, systematic mutation set PMID:12140549
- CMP2: null, systematic mutation set PMID:12140549
- THI73: null, systematic mutation set PMID:12140549
- YNCM0019W: null, systematic mutation set PMID:24453985
- YDL057W: null, systematic mutation set PMID:12140549
- PAL2: null, systematic mutation set PMID:12140549
- YPR108W-A: null, systematic mutation set PMID:16510898
- YPR146C: null, systematic mutation set PMID:12140549
- DCP2 (decapping enzyme complex catalytic subunit): null, classical genetics PMID:10508173; null, classical genetics, viable but very slow growing, accumulate suppressors very quickly PMID:32998951
- YMR173W-A: null, systematic mutation set PMID:12140549
- ATO3: null, systematic mutation set PMID:12140549
- HFD1: null, systematic mutation set PMID:12140549
- SPE1: null, systematic mutation set PMID:12140549
- YGR107W: null, systematic mutation set PMID:12140549
- SRV2: null, systematic mutation set PMID:12140549
- MET22: null, systematic mutation set PMID:12140549
- RPL19B: null, systematic mutation set PMID:12140549
- SHE10: null, systematic mutation set PMID:12140549
- CLN2: null, classical genetics PMID:2569741; null, systematic mutation set PMID:12140549
- RPS21A: null, systematic mutation set PMID:12140549
- RMA1: null, systematic mutation set PMID:12140549
- COQ10: null, systematic mutation set PMID:12140549
- PKP2: null, systematic mutation set PMID:12140549
- PHA2: null, systematic mutation set PMID:12140549
- PIN3: null, systematic mutation set PMID:12140549
- PEX8: null, systematic mutation set PMID:12140549
- MMR1: null, systematic mutation set PMID:12140549
- UBC12: null, systematic mutation set PMID:12140549
- TPK3: null, systematic mutation set PMID:12140549
- BUD22: null, systematic mutation set PMID:12140549
- LRP1: null, systematic mutation set PMID:12140549
- FSH1: null, systematic mutation set PMID:12140549
- MON1: null, classical genetics PMID:10029993; null, systematic mutation set PMID:12140549
- AIM32: null, systematic mutation set PMID:12140549
- YLR412C-A: null, systematic mutation set PMID:16510898
- YML096W: null, systematic mutation set PMID:12140549
- JLP2 (Jlp2p): null, systematic mutation set PMID:12140549
- NRG1: null, systematic mutation set PMID:12140549
- YKR073C: null, homozygous diploid, systematic mutation set PMID:11470404; null, systematic mutation set PMID:12140549
- FAA1: null, systematic mutation set PMID:12140549
- PHO3: null, systematic mutation set PMID:12140549
- SNR61: null, classical genetics PMID:10024243
- YNL140C: null, systematic mutation set PMID:12140549
- PAU24: null, systematic mutation set PMID:12140549
- SKN7: null, systematic mutation set PMID:12140549
- YNCG0023C: null, systematic mutation set PMID:24453985
- ATG11: null, systematic mutation set PMID:12140549; null, classical genetics, nitrogen starvation, nonessential for autophagy; viable after 3 day nitrogen starvation followed by transfer to rich medi PMID:32693712
- RTT109: null, systematic mutation set PMID:12140549
- ATO2: null, systematic mutation set PMID:12140549
- YPS3: null, systematic mutation set PMID:12140549
- SNR24: null, classical genetics PMID:9504906
- PSG1: null, systematic mutation set PMID:12140549
- TOS3: null, systematic mutation set PMID:12140549
- ETT1: null, systematic mutation set PMID:12140549
- DCI1: null, systematic mutation set PMID:12140549
- YKL107W: null, homozygous diploid, systematic mutation set PMID:11470404; null, systematic mutation set PMID:12140549
- NCP1: null, classical genetics PMID:9468503
- HAP3: null, systematic mutation set PMID:12140549
- DUR12: null, systematic mutation set PMID:12140549
- BIT2: null, systematic mutation set PMID:12140549; null, classical genetics
- YNL034W: null, classical genetics PMID:10649453; null, systematic mutation set PMID:12140549
- FMC1: null, systematic mutation set PMID:12140549
- HRD3: null, systematic mutation set PMID:12140549
- MBA1: null, classical genetics PMID:8690083; null, systematic mutation set PMID:12140549
- YOR316C-A: null, systematic mutation set PMID:16510898
- ATG40: null, systematic mutation set PMID:12140549
- ARD1: null, classical genetics PMID:3907857; null, classical genetics PMID:10545125; null, systematic mutation set PMID:12140549
- YBR284W: null, classical genetics, no obvious phenotypes observed in the S288C, W303, or CEN.PK backgrounds PMID:10341424; null, systematic mutation set PMID:12140549
- CPA1: null, systematic mutation set PMID:12140549
- BNA2: null, systematic mutation set PMID:12140549
- KEL2: null, homozygous diploid, systematic mutation set PMID:11470404; null, systematic mutation set PMID:12140549
- JJJ3: null, systematic mutation set PMID:12140549
- PAA1: null, systematic mutation set PMID:12140549; null, classical genetics PMID:15723835
- CPR5: null, classical genetics PMID:9371805; null, systematic mutation set PMID:12140549
- BIO5: null, systematic mutation set PMID:12140549
- YHR022C: null, systematic mutation set PMID:12140549
- LTE1: null, classical genetics PMID:8144453
- MPD2: null, classical genetics PMID:9559547; null, systematic mutation set PMID:12140549
- YIP5: null, systematic mutation set PMID:12140549; null, classical genetics PMID:11788967
- ALG12: null, systematic mutation set PMID:12140549
- APN2: null, classical genetics PMID:9765213; null, systematic mutation set PMID:12140549
- RPL35B: null, systematic mutation set PMID:12140549
- YLR012C: null, homozygous diploid, systematic mutation set PMID:11470404; null, systematic mutation set PMID:12140549
- SPO21: null, classical genetics PMID:9559547; null, homozygous diploid, systematic mutation set PMID:11470404; null, systematic mutation set PMID:12140549
- PAF1: null, systematic mutation set PMID:12140549
- AZR1: null, classical genetics PMID:11113970; null, homozygous diploid, systematic mutation set PMID:11470404; null, systematic mutation set PMID:12140549
- VPH1: null, systematic mutation set PMID:12140549
- LPD1: null, systematic mutation set PMID:12140549
- FHL1: null, classical genetics PMID:8164651; null, classical genetics PMID:26022127
- YBR292C: null, systematic mutation set PMID:12140549
- YMC2: null, systematic mutation set PMID:12140549
- YAL037C-A: null, systematic mutation set PMID:16510898
- PEX27: null, systematic mutation set PMID:12140549
- DIG1: null, systematic mutation set PMID:12140549
- MRPL9: null, systematic mutation set PMID:12140549
- NEJ1: null, homozygous diploid, systematic mutation set PMID:11470404; null, systematic mutation set PMID:12140549
- RRT8: null, systematic mutation set PMID:12140549
- YDR537C: null, systematic mutation set PMID:12140549
- TRM9: null, systematic mutation set PMID:12140549
- TOF1: null, classical genetics PMID:10028183; null, systematic mutation set PMID:12140549
- CKA2: null, systematic mutation set PMID:12140549
- APS2: null, systematic mutation set PMID:12140549
- SLM3: null, systematic mutation set PMID:12140549
- ATP19: null, systematic mutation set PMID:16510898
- YGL218W: null, systematic mutation set PMID:12140549
- EMP24: null, classical genetics PMID:7729411; null, systematic mutation set PMID:12140549
- DAS1: null, homozygous diploid, systematic mutation set PMID:11470404; null, systematic mutation set PMID:12140549
- GRX1: null, systematic mutation set PMID:12140549
- MSH2: null, systematic mutation set PMID:12140549
- MHO1: null, systematic mutation set PMID:12140549
- SST2: null, systematic mutation set PMID:12140549
- SPR1: null, systematic mutation set PMID:12140549
- FEN2: null, systematic mutation set PMID:12140549
- MRPS35 (mitochondrial 37S ribosomal protein mS45 MRPS35): null, systematic mutation set PMID:12140549
- SRP21: null, systematic mutation set PMID:20413493
- SYG1: null, systematic mutation set PMID:12140549
- YNCB0007W: null, systematic mutation set PMID:24453985
- SDH9: null, systematic mutation set PMID:12140549
- MSH6 (mismatch repair ATPase MSH6): null, systematic mutation set PMID:12140549
- LSC2: null, systematic mutation set PMID:12140549
- BLI1: null, systematic mutation set PMID:12140549
- SIM1: null, systematic mutation set PMID:12140549
- BRE2: null, homozygous diploid, systematic mutation set PMID:11470404; null, classical genetics PMID:11752412; null, systematic mutation set PMID:12140549
- RPS19A (40S ribosomal protein eS19 RPS19A): null, systematic mutation set PMID:12140549
- IRC13: null, systematic mutation set PMID:12140549
- STF1: null, systematic mutation set PMID:12140549
- CCW14: null, systematic mutation set PMID:12140549
- RSC1: null, systematic mutation set PMID:12140549
- KTI11: null, systematic mutation set PMID:16510898
- YAR030C: null, systematic mutation set PMID:12140549
- FAT1: null, systematic mutation set PMID:12140549
- YDL158C: null, systematic mutation set PMID:12140549
- YGL114W (uncharacterized protein): null, systematic mutation set PMID:12140549; null, classical genetics PMID:11788967
- VIK1: null, systematic mutation set PMID:12140549
- YDR269C: null, systematic mutation set PMID:12140549
- FUI1: null, classical genetics PMID:9485596; null, systematic mutation set PMID:12140549
- RHO4: null, systematic mutation set PMID:12140549
- ACB1: null, systematic mutation set PMID:12140549; null, classical genetics PMID:19656950
- RPE1: null, classical genetics PMID:8929392; null, systematic mutation set PMID:12140549
- FLO11: null, systematic mutation set PMID:12140549
- INO4: null, systematic mutation set PMID:12140549
- MRP1: null, systematic mutation set PMID:12140549
- MGA2: null, classical genetics PMID:9234728; null, systematic mutation set PMID:12140549
- EFM1: null, systematic mutation set PMID:12140549
- MRPL31: null, systematic mutation set PMID:12140549
- AGC1: null, classical genetics PMID:14622413
- MCX1 (Mcx1p): null, systematic mutation set PMID:12140549
- ADH7: null, systematic mutation set PMID:12140549
- VPS33: null, systematic mutation set PMID:12140549
- YGL138C: null, classical genetics PMID:10806424; null, homozygous diploid, systematic mutation set PMID:11470404; null, systematic mutation set PMID:12140549
- GEX2: null, systematic mutation set PMID:12140549
- EMI2: null, systematic mutation set PMID:12140549
- MRPL20: null, systematic mutation set PMID:12140549
- YNCC0001C (tRNA-Glu): null, systematic mutation set PMID:24453985
- ZRT3: null, systematic mutation set PMID:12140549
- UBP15: null, systematic mutation set PMID:12140549
- GTR1: null, systematic mutation set PMID:12140549
- HAA1: null, systematic mutation set PMID:12140549
- RPL1A: null, systematic mutation set PMID:12140549
- PTP3: null, systematic mutation set PMID:12140549
- CHS1: null, classical genetics PMID:2941152; null, systematic mutation set PMID:12140549
- YNCP0007C: null, systematic mutation set PMID:24453985
- PAN6: null, systematic mutation set PMID:12140549
- SKS1: null, systematic mutation set PMID:12140549
- SIP4: null, classical genetics PMID:11353088; null, systematic mutation set PMID:12140549
- ERV2: null, systematic mutation set PMID:12140549
- MDM30 (SCF ubiquitin ligase complex subunit MDM30): null, homozygous diploid, systematic mutation set PMID:11470404; null, systematic mutation set PMID:12140549
- MRPL39: null, systematic mutation set PMID:12140549
- TRS65: null, systematic mutation set PMID:12140549
- AEP3 (Aep3p): null, systematic mutation set PMID:12140549; null, classical genetics PMID:14742425
- YDR194W-A: null, systematic mutation set PMID:16510898
- GIS4: null, systematic mutation set PMID:12140549
- RAD30: null, systematic mutation set PMID:12140549
- REX4: null, classical genetics PMID:10716935; null, systematic mutation set PMID:12140549
- SNF6: null, classical genetics PMID:2188093; null, systematic mutation set PMID:12140549; null, systematic mutation set PMID:15994967
- KTR7: null, classical genetics PMID:9090056
- TMA20: null, systematic mutation set PMID:12140549
- YNCD0028W: null, systematic mutation set PMID:24453985
- DDP1: null, systematic mutation set PMID:12140549; null, classical genetics PMID:15561716
- YCL076W: null, systematic mutation set PMID:12140549
- PRM2: null, homozygous diploid, systematic mutation set PMID:11470404; null, systematic mutation set PMID:12140549
- DUN1: null, systematic mutation set PMID:12140549
- UBP11: null, systematic mutation set PMID:12140549
- PSO2: null, systematic mutation set PMID:12140549
- DAL5: null, systematic mutation set PMID:12140549
- LDM1 (myosin adaptor LDM1): null, homozygous diploid, systematic mutation set PMID:11470404; null, systematic mutation set PMID:12140549
- YGR228W: null, systematic mutation set PMID:12140549
- YPL247C: null, systematic mutation set PMID:12140549
- RER1: null, classical genetics PMID:8589449; null, systematic mutation set PMID:12140549
- NUP170: null, systematic mutation set PMID:12140549; null, classical genetics PMID:16361228
- WHI4: null, systematic mutation set PMID:12140549
- ELG1: null, systematic mutation set PMID:12140549; null, systematic mutation set PMID:15994967
- VMA13 (H(+)-transporting V1 sector ATPase subunit H): null, systematic mutation set PMID:12140549
- PDR15: null, systematic mutation set PMID:12140549
- TMH18 (Tmh18p): null, systematic mutation set PMID:12140549
- YPR127W: null, systematic mutation set PMID:12140549
- RPL26B: null, systematic mutation set PMID:12140549; null, classical genetics PMID:22688513
- SUF16: null, systematic mutation set PMID:24453985
- GND1: null, systematic mutation set PMID:12140549
- MSD1: null, systematic mutation set PMID:12140549
- TCD2: null, systematic mutation set PMID:12140549
- TIM13: null, classical genetics PMID:10051608; null, systematic mutation set PMID:12140549
- ARP8: null, systematic mutation set PMID:12140549
- OMS1: null, systematic mutation set PMID:12140549
- KAP104: null, systematic mutation set PMID:12140549
- YPC1: null, classical genetics PMID:10702247; null, systematic mutation set PMID:12140549
- YCR087W: null, systematic mutation set PMID:12140549
- MTC5: null, systematic mutation set PMID:12140549
- AIT1: null, homozygous diploid, systematic mutation set PMID:11470404; null, systematic mutation set PMID:12140549
- RPS4A: null, systematic mutation set PMID:12140549
- PFA5: null, systematic mutation set PMID:12140549
- GLT1: null, systematic mutation set PMID:12140549
- NVJ1 (Nvj1p): null, systematic mutation set PMID:12140549
- NAT5: null, systematic mutation set PMID:12140549
- AHP1: null, systematic mutation set PMID:12140549
- TRM12: null, systematic mutation set PMID:12140549
- YDR102C: null, systematic mutation set PMID:12140549
- FIT1: null, systematic mutation set PMID:12140549
- SGM1: null, systematic mutation set PMID:12140549
- CIT3: null, classical genetics PMID:9140965; null, systematic mutation set PMID:12140549
- CSG2: null, classical genetics PMID:8125941; null, systematic mutation set PMID:12140549
- YLR358C: null, systematic mutation set PMID:12140549
- UPS3: null, systematic mutation set PMID:12140549; null, classical genetics PMID:19506038
- COX6 (cytochrome c oxidase subunit VI): null, systematic mutation set PMID:12140549
- YJR079W (uncharacterized protein): null, systematic mutation set PMID:12140549
- TDA11: null, systematic mutation set PMID:12140549
- PEX9: null, systematic mutation set PMID:12140549
- YML047W-A: null, systematic mutation set PMID:12140549
- YOR364W: null, systematic mutation set PMID:12140549
- YNCK0019W: null, systematic mutation set PMID:24453985
- GAS5: null, systematic mutation set PMID:12140549
- PTP1: null, systematic mutation set PMID:12140549
- LPX1: null, systematic mutation set PMID:12140549
- MCM16: null, systematic mutation set PMID:12140549
- TRM732: null, systematic mutation set PMID:12140549
- YMR196W: null, systematic mutation set PMID:12140549
- GET1: null, systematic mutation set PMID:12140549
- TCB1: null, classical genetics PMID:10407274; null, systematic mutation set PMID:12140549; null, classical genetics PMID:15141306
- COQ3: null, systematic mutation set PMID:12140549
- ABF2: null, systematic mutation set PMID:12140549
- PRM4: null, systematic mutation set PMID:12140549
- SMF1: null, classical genetics PMID:8643535; null, systematic mutation set PMID:12140549
- GUA1: null, systematic mutation set PMID:12140549
- HHF1: null, systematic mutation set PMID:12140549
- ADE2: null, systematic mutation set PMID:12140549
- GCN3: null, systematic mutation set PMID:12140549
- PCA1: null, classical genetics PMID:7754711; null, systematic mutation set PMID:12140549
- FMP40: null, systematic mutation set PMID:12140549
- YOR318C: null, systematic mutation set PMID:12140549
- TRM44: null, systematic mutation set PMID:12140549
- NKP2: null, systematic mutation set PMID:12140549
- YNCG0007C: null, systematic mutation set PMID:24453985
- RDH54: null, systematic mutation set PMID:12140549
- YBR113W: null, systematic mutation set PMID:12140549
- NIP100 (Nip100p): null, systematic mutation set PMID:12140549
- YBL083C: null, systematic mutation set PMID:12140549
- DOT5: null, systematic mutation set PMID:12140549
- GGC1: null, systematic mutation set PMID:12140549
- THI74: null, homozygous diploid, systematic mutation set PMID:11470404; null, systematic mutation set PMID:12140549
- SOK2: null, systematic mutation set PMID:12140549
- COS1: null, systematic mutation set PMID:12140549
- KRE1: null, systematic mutation set PMID:12140549
- RRF1: null, systematic mutation set PMID:12140549
- YSC84: null, systematic mutation set PMID:12140549
- STR2 (cystathionine gamma-synthase): null, systematic mutation set PMID:12140549
- YDC1: null, systematic mutation set PMID:12140549
- HSL1: null, systematic mutation set PMID:12140549
- SNR8: null, classical genetics PMID:9160748
- BIL2: null, homozygous diploid, systematic mutation set PMID:11470404; null, systematic mutation set PMID:12140549
- YOL057W: null, systematic mutation set PMID:12140549
- KGD4 (alpha-ketoglutarate dehydrogenase subunit KGD4): null, systematic mutation set PMID:12140549
- IRC21: null, systematic mutation set PMID:12140549
- RPN9: null, classical genetics PMID:9584156
- TUS1: null, systematic mutation set PMID:12140549
- SPO12: null, systematic mutation set PMID:12140549
- BLS1 (Bls1p): null, systematic mutation set PMID:12140549
- RPL18B: null, systematic mutation set PMID:12140549
- YIL028W: null, systematic mutation set PMID:12140549
- RKM1: null, systematic mutation set PMID:12140549
- SWF1: null, systematic mutation set PMID:12140549
- STM1: null, systematic mutation set PMID:12140549
- TRK2: null, systematic mutation set PMID:12140549
- DMA2: null, homozygous diploid, systematic mutation set PMID:11470404; null, systematic mutation set PMID:12140549; null, classical genetics PMID:12760057
- RKM5: null, systematic mutation set PMID:12140549
- SNR78: null, classical genetics PMID:10024243
- HPR1 (Hpr1p): null, systematic mutation set PMID:12140549
- PDE2: null, systematic mutation set PMID:12140549
- CCW22: null, systematic mutation set PMID:12140549
- YJR128W: null, systematic mutation set PMID:12140549
- MYO3: null, classical genetics PMID:7728870; null, systematic mutation set PMID:12140549
- YOR366W: null, systematic mutation set PMID:12140549
- YDR476C: null, systematic mutation set PMID:12140549
- YNL171C: null, systematic mutation set PMID:12140549
- YGR266W: null, homozygous diploid, systematic mutation set PMID:11470404; null, systematic mutation set PMID:12140549
- HHF2: null, systematic mutation set PMID:12140549
- VAM3: null, systematic mutation set PMID:12140549
- SNR71: null, classical genetics PMID:10024243
- YKR045C: null, systematic mutation set PMID:12140549
- YGR290W: null, systematic mutation set PMID:12140549
- TIF4632: null, classical genetics PMID:8336723; null, systematic mutation set PMID:12140549
- CSS2: null, systematic mutation set PMID:12140549
- YMR326C: null, systematic mutation set PMID:12140549
- YBR174C: null, systematic mutation set PMID:12140549
- DAL2: null, systematic mutation set PMID:12140549
- CFF1: null, systematic mutation set PMID:12140549
- COG2: null, classical genetics PMID:9606204
- UBR2: null, homozygous diploid, systematic mutation set PMID:11470404; null, systematic mutation set PMID:12140549
- FSF1: null, systematic mutation set PMID:12140549; null, classical genetics PMID:11274415
- YVC1: null, systematic mutation set PMID:12140549; null, classical genetics PMID:20035756
- GIR2: null, systematic mutation set PMID:12140549
- ECM4: null, systematic mutation set PMID:12140549
- IKI3: null, systematic mutation set PMID:12140549
- OCA2: null, systematic mutation set PMID:12140549
- LRG1 (GTPase-activating protein LRG1): null, classical genetics PMID:8065929; null, systematic mutation set PMID:12140549
- MET18: null, systematic mutation set PMID:12140549
- SPS19 (2,4-dienoyl-CoA reductase (NADPH)): null, systematic mutation set PMID:12140549
- YJL070C: null, classical genetics PMID:10509023; null, systematic mutation set PMID:12140549
- YNL018C: null, classical genetics PMID:10649453
- SDC1: null, classical genetics PMID:11752412; null, systematic mutation set PMID:12140549
- HAC1: null, systematic mutation set PMID:12140549
- YMR242W-A (uncharacterized protein): null, systematic mutation set PMID:16510898
- YSP2: null, homozygous diploid, systematic mutation set PMID:11470404; null, classical genetics PMID:16962064
- VRL1: null, systematic mutation set PMID:12140549
- YML084W: null, systematic mutation set PMID:12140549
- MSA2 (Msa2p): null, systematic mutation set PMID:12140549
- GSC2: null, systematic mutation set PMID:12140549; null, classical genetics PMID:17158736
- MDL2: null, systematic mutation set PMID:12140549
- KIP2: null, systematic mutation set PMID:12140549
- MET14: null, systematic mutation set PMID:12140549
- RTN1: null, systematic mutation set PMID:12140549; null, classical genetics PMID:16002643; null, classical genetics PMID:16469703
- GAL80 (transcription regulator GAL80): null, systematic mutation set PMID:12140549
- YNR068C: null, systematic mutation set PMID:12140549
- YDR426C: null, systematic mutation set PMID:12140549
- EXG1: null, systematic mutation set PMID:12140549
- HUT1 (UDP-galactose transporter HUT1): null, systematic mutation set PMID:12140549
- ORM2: null, systematic mutation set PMID:12140549; null, classical genetics PMID:12093374
- SNR69: null, classical genetics PMID:10024243
- IBA57: null, systematic mutation set PMID:12140549
- DNM1: null, systematic mutation set PMID:12140549; null, classical genetics PMID:17173038
- ADO1: null, systematic mutation set PMID:12140549
- FRT2: null, classical genetics PMID:15189990; null, systematic mutation set PMID:12140549
- YCF1: null, systematic mutation set PMID:12140549
- TIR4 (Tir4p): null, systematic mutation set PMID:12140549
- ADH2 (alcohol dehydrogenase ADH2): null, systematic mutation set PMID:12140549
- MTG2: null, systematic mutation set PMID:12140549
- CHO2: null, systematic mutation set PMID:12140549
- YIR042C: null, systematic mutation set PMID:12140549
- YER034W: null, systematic mutation set PMID:12140549
- RPS4B: null, systematic mutation set PMID:12140549
- APL4: null, systematic mutation set PMID:12140549
- YBL100C: null, systematic mutation set PMID:12140549
- YPL185W: null, systematic mutation set PMID:12140549
- SNR62: null, classical genetics PMID:10024243
- YNL033W: null, classical genetics PMID:10649453
